# type 2 galanin receptor binding

Organism: Canis lupus familiaris
Source: Gene Ontology annotations
Aspect: molecular function
Evidence codes: ISS sequence or structural similarity

Binding to a type 2 galanin receptor.

Genes annotated directly (1):
- GAL (galanin and GMAP prepropeptide): enables, ISS

Identifier: GO:0031765
Parent terms: is a galanin receptor binding
